Gene-disease associations from all sources, text mining included, DisGeNET
Organism: Homo sapiens
Each line gives the genes, then the name.

CCNO -> CILIARY DYSKINESIA, PRIMARY, 29
DNAH5 -> CILIARY DYSKINESIA, PRIMARY, 3
CCDC151 -> CILIARY DYSKINESIA, PRIMARY, 30
RSPH3 -> CILIARY DYSKINESIA, PRIMARY, 32
GAS8, URAHP -> CILIARY DYSKINESIA, PRIMARY, 33
DNAJB13 -> CILIARY DYSKINESIA, PRIMARY, 34
TTC25 -> CILIARY DYSKINESIA, PRIMARY, 35
PIH1D3 -> CILIARY DYSKINESIA, PRIMARY, 36, X-LINKED
DNAH1 -> CILIARY DYSKINESIA, PRIMARY, 37
CFAP300 -> CILIARY DYSKINESIA, PRIMARY, 38
LRRC56 -> CILIARY DYSKINESIA, PRIMARY, 39
DNAH9 -> CILIARY DYSKINESIA, PRIMARY, 40
NME8 -> CILIARY DYSKINESIA, PRIMARY, 6
DNAH11, CDCA7L -> CILIARY DYSKINESIA, PRIMARY, 7 (disorder)
DNAH11 -> CILIARY DYSKINESIA, PRIMARY, 7, WITH SITUS INVERSUS
DNAI2 -> CILIARY DYSKINESIA, PRIMARY, 9
KRT8, KRT18 -> CIRRHOSIS, NONCRYPTOGENIC, SUSCEPTIBILITY TO (finding)
ASS1 -> CITRULLINEMIA, MILD
NSDHL -> CK syndrome
PIK3CA -> CLAPO Syndrome
KDM1A -> CLEFT PALATE, PSYCHOMOTOR RETARDATION, AND DISTINCTIVE FACIAL FEATURES
RUNX2 -> CLEIDOCRANIAL DYSPLASIA, FORME FRUSTE, DENTAL ANOMALIES ONLY
RUNX2 -> CLEIDOCRANIAL DYSPLASIA, SEVERE, WITH OSTEOPOROSIS AND SCOLIOSIS
MAPT, NAGLU, PRNP, SNCA -> CNS DEGENERATION
GJB1 -> CNS symptom
TMEM67, RPGRIP1L, CC2D2A, INPP5E -> COACH syndrome
CHUK, RIPK4, IRF6 -> COCOON SYNDROME
LONP1, HSPA9, CLPP, AIFM1 -> CODAS syndrome
COQ2, COQ8A, COQ9 -> COENZYME Q10 DEFICIENCY, PRIMARY, 1
PDSS1 -> COENZYME Q10 DEFICIENCY, PRIMARY, 2
PDSS2 -> COENZYME Q10 DEFICIENCY, PRIMARY, 3
COQ9 -> COENZYME Q10 DEFICIENCY, PRIMARY, 5
COQ6, ENTPD5 -> COENZYME Q10 DEFICIENCY, PRIMARY, 6
COQ4 -> COENZYME Q10 DEFICIENCY, PRIMARY, 7
COQ7 -> COENZYME Q10 DEFICIENCY, PRIMARY, 8
SMARCA4 -> COFFIN-SIRIS SYNDROME 4
SMARCE1 -> COFFIN-SIRIS SYNDROME 5
ARID2 -> COFFIN-SIRIS SYNDROME 6
DPF2 -> COFFIN-SIRIS SYNDROME 7
COG5 -> COG5 congenital disorder of glycosylation
